Organism: Homo sapiens
Source: TransmiR v3, ChIP-seq

Level 1: binding at a predicted promoter (223):
hsa-mir-12115, hsa-mir-670, hsa-mir-27b, hsa-mir-4800, hsa-mir-4492, hsa-mir-5087, hsa-mir-9898, hsa-mir-618, hsa-mir-3190, hsa-mir-4442, hsa-mir-10395, hsa-mir-12130, hsa-mir-7845, hsa-mir-24-1, hsa-mir-4802, hsa-mir-320e, hsa-mir-6504, hsa-mir-7112, hsa-mir-4309, hsa-mir-190a, hsa-mir-3960, hsa-mir-4444-2, hsa-mir-4420, hsa-mir-1301, hsa-mir-33b,
hsa-mir-6833, hsa-mir-6784, hsa-mir-4701, hsa-mir-455, hsa-mir-4733, hsa-mir-10525, hsa-mir-564, hsa-mir-5587, hsa-mir-4767, hsa-mir-1302-3, hsa-mir-4322, hsa-mir-6090, hsa-mir-12114, hsa-mir-718, hsa-mir-6083, hsa-mir-3180-1, hsa-mir-6772, hsa-mir-3664, hsa-mir-548f-3, hsa-mir-6716, hsa-mir-595, hsa-mir-4728, hsa-mir-4522, hsa-mir-7-2, hsa-mir-4710,
hsa-mir-563, hsa-mir-3200, hsa-mir-6511a-2, hsa-mir-3184, hsa-mir-1843, hsa-mir-5188, hsa-mir-1234, hsa-mir-4726, hsa-mir-10392, hsa-mir-6796, hsa-mir-4514, hsa-mir-4678, hsa-mir-3159, hsa-mir-6799, hsa-mir-3198-1, hsa-mir-3188, hsa-mir-4795, hsa-mir-3622b, hsa-mir-658, hsa-mir-6842, hsa-mir-34a, hsa-mir-10523, hsa-mir-3202-1, hsa-mir-374a, hsa-mir-6730,
hsa-mir-545, hsa-mir-4638, hsa-mir-3180-3, hsa-mir-26a-1, hsa-mir-548ae-1, hsa-mir-5696, hsa-mir-219a-1, hsa-mir-6879, hsa-mir-5187, hsa-mir-9903, hsa-mir-4692, hsa-mir-6073, hsa-mir-617, hsa-mir-23b, hsa-mir-8076, hsa-mir-10394, hsa-mir-1179, hsa-mir-4660, hsa-mir-613, hsa-mir-7846, hsa-mir-3180-4, hsa-mir-3649, hsa-mir-6756, hsa-mir-661, hsa-mir-1184-1,
hsa-mir-4486, hsa-mir-5004, hsa-mir-451b, hsa-mir-4729, hsa-mir-3176, hsa-mir-12133, hsa-mir-1302-9, hsa-mir-3180-2, hsa-mir-4526, hsa-mir-4746, hsa-mir-5093, hsa-mir-320b-1, hsa-mir-5703, hsa-mir-9718, hsa-mir-1271, hsa-mir-12136, hsa-mir-10393, hsa-mir-6883, hsa-mir-6129, hsa-mir-548x, hsa-mir-5688, hsa-mir-4466, hsa-mir-5693, hsa-mir-342, hsa-mir-3913-2,
hsa-mir-548v, hsa-mir-10397, hsa-mir-5707, hsa-mir-11401, hsa-mir-4754, hsa-mir-26a-2, hsa-mir-4516, hsa-mir-3661, hsa-mir-335, hsa-mir-6859-2, hsa-mir-3650, hsa-mir-6873, hsa-mir-4757, hsa-mir-4712, hsa-mir-6089-1, hsa-mir-3619, hsa-mir-10400, hsa-mir-4716, hsa-mir-3143, hsa-mir-6131, hsa-mir-197, hsa-mir-26b, hsa-mir-5787, hsa-mir-1538, hsa-mir-12127,
hsa-mir-153-2, hsa-mir-3180-5, hsa-mir-6081, hsa-mir-421, hsa-mir-5692c-2, hsa-mir-1302-2, hsa-mir-608, hsa-mir-6505, hsa-mir-4667, hsa-mir-1302-10, hsa-mir-6754, hsa-mir-12129, hsa-mir-4429, hsa-mir-4796, hsa-mir-12122, hsa-mir-4669, hsa-mir-3678, hsa-mir-4520-2, hsa-mir-5190, hsa-mir-12121, hsa-mir-4683, hsa-mir-4508, hsa-mir-141, hsa-mir-3145, hsa-mir-326,
hsa-mir-374b, hsa-mir-6529, hsa-mir-548au, hsa-mir-1303, hsa-mir-10399, hsa-mir-5002, hsa-mir-8075, hsa-mir-651, hsa-mir-568, hsa-mir-639, hsa-mir-4734, hsa-mir-5194, hsa-mir-4511, hsa-mir-12132, hsa-mir-12119, hsa-mir-3921, hsa-mir-3928, hsa-mir-3178, hsa-mir-338, hsa-mir-7155, hsa-mir-7854, hsa-mir-12128, hsa-mir-657, hsa-mir-6770-2, hsa-mir-6777,
hsa-mir-2861, hsa-mir-1976, hsa-mir-641, hsa-mir-6745, hsa-mir-8057, hsa-mir-129-2, hsa-mir-6077, hsa-mir-2355, hsa-mir-1258, hsa-mir-3913-1, hsa-mir-3124, hsa-mir-9851, hsa-mir-6076, hsa-mir-4737, hsa-mir-3195, hsa-mir-4665, hsa-mir-4736, hsa-mir-1285-2, hsa-mir-1225, hsa-mir-3688-2, hsa-mir-200c, hsa-mir-1250, hsa-mir-3199-1

Level 2: binding at a promoter supported by high-throughput data (696):
hsa-let-7a-1, hsa-let-7a-3, hsa-let-7b, hsa-let-7d, hsa-let-7f-1, hsa-let-7f-2, hsa-let-7g, hsa-let-7i, hsa-mir-101-1, hsa-mir-101-2, hsa-mir-103a-1, hsa-mir-103a-2, hsa-mir-106b, hsa-mir-107, hsa-mir-1178, hsa-mir-1180, hsa-mir-1181, hsa-mir-1182, hsa-mir-1183, hsa-mir-1226, hsa-mir-1227, hsa-mir-1228, hsa-mir-1229, hsa-mir-1233-1, hsa-mir-1233-2,
hsa-mir-1236, hsa-mir-1237, hsa-mir-1238, hsa-mir-1244-1, hsa-mir-1244-4, hsa-mir-1248, hsa-mir-1254-1, hsa-mir-1255a, hsa-mir-1255b-2, hsa-mir-1256, hsa-mir-126, hsa-mir-1266, hsa-mir-1267, hsa-mir-1268b, hsa-mir-1273c, hsa-mir-1273d, hsa-mir-1273f, hsa-mir-1273g, hsa-mir-1276, hsa-mir-1277, hsa-mir-1278, hsa-mir-128-1, hsa-mir-1281, hsa-mir-1284, hsa-mir-1285-1,
hsa-mir-1287, hsa-mir-1288, hsa-mir-1289-1, hsa-mir-1290, hsa-mir-1291, hsa-mir-1292, hsa-mir-1293, hsa-mir-1294, hsa-mir-1296, hsa-mir-1302-11, hsa-mir-1302-4, hsa-mir-1304, hsa-mir-1306, hsa-mir-1307, hsa-mir-130b, hsa-mir-1322, hsa-mir-1343, hsa-mir-135b, hsa-mir-140, hsa-mir-142, hsa-mir-144, hsa-mir-1469, hsa-mir-146a, hsa-mir-146b, hsa-mir-148a,
hsa-mir-148b, hsa-mir-151a, hsa-mir-1537, hsa-mir-1539, hsa-mir-15a, hsa-mir-15b, hsa-mir-16-1, hsa-mir-16-2, hsa-mir-17, hsa-mir-181a-2, hsa-mir-181b-2, hsa-mir-182, hsa-mir-1825, hsa-mir-183, hsa-mir-185, hsa-mir-186, hsa-mir-188, hsa-mir-18a, hsa-mir-1909, hsa-mir-191, hsa-mir-1914, hsa-mir-1915, hsa-mir-192, hsa-mir-193a, hsa-mir-193b,
hsa-mir-194-2, hsa-mir-19a, hsa-mir-19b-1, hsa-mir-20a, hsa-mir-21, hsa-mir-210, hsa-mir-2110, hsa-mir-2116, hsa-mir-22, hsa-mir-223, hsa-mir-224, hsa-mir-2276, hsa-mir-2277, hsa-mir-2278, hsa-mir-23a, hsa-mir-24-2, hsa-mir-2467, hsa-mir-25, hsa-mir-27a, hsa-mir-28, hsa-mir-2909, hsa-mir-29b-2, hsa-mir-29c, hsa-mir-301a, hsa-mir-301b,
hsa-mir-3064, hsa-mir-30b, hsa-mir-30c-1, hsa-mir-30d, hsa-mir-30e, hsa-mir-3115, hsa-mir-3116-1, hsa-mir-3121, hsa-mir-3122, hsa-mir-3125, hsa-mir-3127, hsa-mir-3128, hsa-mir-3130-2, hsa-mir-3132, hsa-mir-3133, hsa-mir-3134, hsa-mir-3135a, hsa-mir-3136, hsa-mir-3137, hsa-mir-3138, hsa-mir-3139, hsa-mir-3140, hsa-mir-3142, hsa-mir-3144, hsa-mir-3146,
hsa-mir-3150a, hsa-mir-3153, hsa-mir-3155a, hsa-mir-3157, hsa-mir-3158-1, hsa-mir-3160-1, hsa-mir-3162, hsa-mir-3163, hsa-mir-3164, hsa-mir-3165, hsa-mir-3170, hsa-mir-3173, hsa-mir-3175, hsa-mir-3177, hsa-mir-3179-1, hsa-mir-3179-4, hsa-mir-3189, hsa-mir-3191, hsa-mir-3192, hsa-mir-3193, hsa-mir-3198-2, hsa-mir-3199-2, hsa-mir-32, hsa-mir-320a, hsa-mir-320b-2,
hsa-mir-324, hsa-mir-339, hsa-mir-33a, hsa-mir-340, hsa-mir-345, hsa-mir-3605, hsa-mir-3607, hsa-mir-3609, hsa-mir-361, hsa-mir-3610, hsa-mir-3611, hsa-mir-3613, hsa-mir-3614, hsa-mir-3615, hsa-mir-3618, hsa-mir-362, hsa-mir-3620, hsa-mir-3646, hsa-mir-3651, hsa-mir-3652, hsa-mir-3653, hsa-mir-3654, hsa-mir-3655, hsa-mir-3656, hsa-mir-3657,
hsa-mir-3658, hsa-mir-365a, hsa-mir-365b, hsa-mir-3662, hsa-mir-3667, hsa-mir-3671, hsa-mir-3675, hsa-mir-3677, hsa-mir-3679, hsa-mir-3680-1, hsa-mir-3680-2, hsa-mir-3684, hsa-mir-3691, hsa-mir-3692, hsa-mir-378a, hsa-mir-378j, hsa-mir-3909, hsa-mir-3912, hsa-mir-3916, hsa-mir-3917, hsa-mir-3922, hsa-mir-3926-1, hsa-mir-3936, hsa-mir-3939, hsa-mir-3940,
hsa-mir-3941, hsa-mir-3942, hsa-mir-3944, hsa-mir-423, hsa-mir-424, hsa-mir-425, hsa-mir-4257, hsa-mir-4258, hsa-mir-4263, hsa-mir-4285, hsa-mir-4292, hsa-mir-4295, hsa-mir-4306, hsa-mir-4308, hsa-mir-4315-1, hsa-mir-4315-2, hsa-mir-4317, hsa-mir-4320, hsa-mir-4326, hsa-mir-4422, hsa-mir-4424, hsa-mir-4434, hsa-mir-4435-1, hsa-mir-4435-2, hsa-mir-4438,
hsa-mir-4440, hsa-mir-4441, hsa-mir-4444-1, hsa-mir-4448, hsa-mir-4449, hsa-mir-4453, hsa-mir-4458, hsa-mir-4459, hsa-mir-4467, hsa-mir-4469, hsa-mir-4470, hsa-mir-4473, hsa-mir-4474, hsa-mir-4479, hsa-mir-4485, hsa-mir-4489, hsa-mir-4496, hsa-mir-4498, hsa-mir-4499, hsa-mir-4503, hsa-mir-4504, hsa-mir-4506, hsa-mir-450a-1, hsa-mir-450a-2, hsa-mir-450b,
hsa-mir-4512, hsa-mir-4515, hsa-mir-4517, hsa-mir-4519, hsa-mir-451a, hsa-mir-452, hsa-mir-4523, hsa-mir-4534, hsa-mir-454, hsa-mir-4632, hsa-mir-4633, hsa-mir-4635, hsa-mir-4639, hsa-mir-4641, hsa-mir-4642, hsa-mir-4644, hsa-mir-4646, hsa-mir-4647, hsa-mir-4648, hsa-mir-4651, hsa-mir-4653, hsa-mir-4654, hsa-mir-4655, hsa-mir-4657, hsa-mir-4658,
hsa-mir-4659a, hsa-mir-4663, hsa-mir-4664, hsa-mir-4666a, hsa-mir-4668, hsa-mir-4672, hsa-mir-4676, hsa-mir-4677, hsa-mir-4680, hsa-mir-4681, hsa-mir-4685, hsa-mir-4688, hsa-mir-4690, hsa-mir-4691, hsa-mir-4695, hsa-mir-4699, hsa-mir-4700, hsa-mir-4706, hsa-mir-4707, hsa-mir-4709, hsa-mir-4720, hsa-mir-4721, hsa-mir-4722, hsa-mir-4723, hsa-mir-4724,
hsa-mir-4725, hsa-mir-4727, hsa-mir-4730, hsa-mir-4732, hsa-mir-4738, hsa-mir-4741, hsa-mir-4742, hsa-mir-4743, hsa-mir-4744, hsa-mir-4745, hsa-mir-4747, hsa-mir-4748, hsa-mir-4749, hsa-mir-4750, hsa-mir-4751, hsa-mir-4753, hsa-mir-4755, hsa-mir-4758, hsa-mir-4761, hsa-mir-4762, hsa-mir-4763, hsa-mir-4764, hsa-mir-4765, hsa-mir-4766, hsa-mir-4769,
hsa-mir-4771-2, hsa-mir-4774, hsa-mir-4775, hsa-mir-4777, hsa-mir-4779, hsa-mir-4781, hsa-mir-4782, hsa-mir-4784, hsa-mir-4785, hsa-mir-4786, hsa-mir-4797, hsa-mir-4803, hsa-mir-4804, hsa-mir-484, hsa-mir-486-1, hsa-mir-491, hsa-mir-4999, hsa-mir-499a, hsa-mir-5000, hsa-mir-5001, hsa-mir-5006, hsa-mir-5009, hsa-mir-500a, hsa-mir-500b, hsa-mir-501,
hsa-mir-5010, hsa-mir-502, hsa-mir-503, hsa-mir-5047, hsa-mir-505, hsa-mir-5088, hsa-mir-5089, hsa-mir-5090, hsa-mir-5091, hsa-mir-5094, hsa-mir-5095, hsa-mir-5096, hsa-mir-5189, hsa-mir-5192, hsa-mir-5193, hsa-mir-532, hsa-mir-542, hsa-mir-544b, hsa-mir-548a-3, hsa-mir-548ac, hsa-mir-548al, hsa-mir-548am, hsa-mir-548aq, hsa-mir-548ar, hsa-mir-548at,
hsa-mir-548aw, hsa-mir-548b, hsa-mir-548bb, hsa-mir-548d-1, hsa-mir-548e, hsa-mir-548h-3, hsa-mir-548j, hsa-mir-548k, hsa-mir-548l, hsa-mir-548n, hsa-mir-548o-2, hsa-mir-548s, hsa-mir-548t, hsa-mir-548u, hsa-mir-550a-1, hsa-mir-550a-2, hsa-mir-550a-3, hsa-mir-553, hsa-mir-554, hsa-mir-555, hsa-mir-556, hsa-mir-558, hsa-mir-5581, hsa-mir-5582, hsa-mir-5583-2,
hsa-mir-5584, hsa-mir-5585, hsa-mir-5588, hsa-mir-559, hsa-mir-5591, hsa-mir-562, hsa-mir-566, hsa-mir-567, hsa-mir-5687, hsa-mir-569, hsa-mir-5690, hsa-mir-5695, hsa-mir-5697, hsa-mir-5706, hsa-mir-574, hsa-mir-576, hsa-mir-578, hsa-mir-579, hsa-mir-580, hsa-mir-581, hsa-mir-583, hsa-mir-586, hsa-mir-588, hsa-mir-589, hsa-mir-590,
hsa-mir-591, hsa-mir-593, hsa-mir-597, hsa-mir-600, hsa-mir-601, hsa-mir-603, hsa-mir-607, hsa-mir-6070, hsa-mir-6075, hsa-mir-6079, hsa-mir-6084, hsa-mir-609, hsa-mir-611, hsa-mir-612, hsa-mir-6124, hsa-mir-6125, hsa-mir-6132, hsa-mir-6133, hsa-mir-616, hsa-mir-619, hsa-mir-620, hsa-mir-621, hsa-mir-623, hsa-mir-624, hsa-mir-625,
hsa-mir-626, hsa-mir-627, hsa-mir-628, hsa-mir-629, hsa-mir-630, hsa-mir-632, hsa-mir-634, hsa-mir-635, hsa-mir-636, hsa-mir-637, hsa-mir-638, hsa-mir-640, hsa-mir-642a, hsa-mir-643, hsa-mir-644a, hsa-mir-647, hsa-mir-648, hsa-mir-6501, hsa-mir-6506, hsa-mir-6508, hsa-mir-6509, hsa-mir-6511a-1, hsa-mir-6511b-1, hsa-mir-6511b-2, hsa-mir-6512,
hsa-mir-6513, hsa-mir-6514, hsa-mir-6515, hsa-mir-6516, hsa-mir-659, hsa-mir-660, hsa-mir-664a, hsa-mir-664b, hsa-mir-671, hsa-mir-6717, hsa-mir-6721, hsa-mir-6727, hsa-mir-6728, hsa-mir-6729, hsa-mir-6732, hsa-mir-6733, hsa-mir-6734, hsa-mir-6735, hsa-mir-6736, hsa-mir-6737, hsa-mir-6738, hsa-mir-6739, hsa-mir-6740, hsa-mir-6741, hsa-mir-6742,
hsa-mir-6743, hsa-mir-6747, hsa-mir-6748, hsa-mir-6749, hsa-mir-6750, hsa-mir-6751, hsa-mir-6752, hsa-mir-6753, hsa-mir-6755, hsa-mir-6757, hsa-mir-6758, hsa-mir-6759, hsa-mir-6761, hsa-mir-6762, hsa-mir-6764, hsa-mir-6766, hsa-mir-6767, hsa-mir-6769a, hsa-mir-6769b, hsa-mir-6770-1, hsa-mir-6770-3, hsa-mir-6771, hsa-mir-6773, hsa-mir-6775, hsa-mir-6776,
hsa-mir-6778, hsa-mir-6779, hsa-mir-6780a, hsa-mir-6780b, hsa-mir-6781, hsa-mir-6783, hsa-mir-6785, hsa-mir-6786, hsa-mir-6787, hsa-mir-6789, hsa-mir-6790, hsa-mir-6793, hsa-mir-6797, hsa-mir-6798, hsa-mir-6800, hsa-mir-6801, hsa-mir-6802, hsa-mir-6803, hsa-mir-6804, hsa-mir-6805, hsa-mir-6806, hsa-mir-6807, hsa-mir-6808, hsa-mir-6809, hsa-mir-6810,
hsa-mir-6812, hsa-mir-6813, hsa-mir-6814, hsa-mir-6816, hsa-mir-6817, hsa-mir-6818, hsa-mir-6819, hsa-mir-6820, hsa-mir-6821, hsa-mir-6822, hsa-mir-6823, hsa-mir-6824, hsa-mir-6825, hsa-mir-6826, hsa-mir-6827, hsa-mir-6829, hsa-mir-6830, hsa-mir-6831, hsa-mir-6832, hsa-mir-6834, hsa-mir-6835, hsa-mir-6836, hsa-mir-6837, hsa-mir-6838, hsa-mir-6839,
hsa-mir-6840, hsa-mir-6843, hsa-mir-6844, hsa-mir-6845, hsa-mir-6846, hsa-mir-6847, hsa-mir-6848, hsa-mir-6849, hsa-mir-6850, hsa-mir-6851, hsa-mir-6852, hsa-mir-6853, hsa-mir-6854, hsa-mir-6855, hsa-mir-6856, hsa-mir-6857, hsa-mir-6859-1, hsa-mir-6859-3, hsa-mir-6861, hsa-mir-6862-1, hsa-mir-6862-2, hsa-mir-6864, hsa-mir-6865, hsa-mir-6866, hsa-mir-6868,
hsa-mir-6869, hsa-mir-6870, hsa-mir-6871, hsa-mir-6874, hsa-mir-6875, hsa-mir-6876, hsa-mir-6877, hsa-mir-6878, hsa-mir-6881, hsa-mir-6882, hsa-mir-6884, hsa-mir-6885, hsa-mir-6886, hsa-mir-6889, hsa-mir-6890, hsa-mir-6892, hsa-mir-6893, hsa-mir-6894, hsa-mir-6895, hsa-mir-7-1, hsa-mir-7106, hsa-mir-7107, hsa-mir-7108, hsa-mir-7109, hsa-mir-7110,
hsa-mir-7111, hsa-mir-7113, hsa-mir-7114, hsa-mir-7150, hsa-mir-7161, hsa-mir-744, hsa-mir-760, hsa-mir-761, hsa-mir-762, hsa-mir-765, hsa-mir-766, hsa-mir-769, hsa-mir-7703, hsa-mir-7704, hsa-mir-7705, hsa-mir-7706, hsa-mir-7851, hsa-mir-7974, hsa-mir-7976, hsa-mir-8055, hsa-mir-8063, hsa-mir-8064, hsa-mir-8066, hsa-mir-8072, hsa-mir-8077,
hsa-mir-8085, hsa-mir-8086, hsa-mir-877, hsa-mir-922, hsa-mir-924, hsa-mir-92a-1, hsa-mir-92b, hsa-mir-93, hsa-mir-933, hsa-mir-939, hsa-mir-940, hsa-mir-941-1, hsa-mir-941-2, hsa-mir-941-3, hsa-mir-941-4, hsa-mir-941-5, hsa-mir-942, hsa-mir-943, hsa-mir-95, hsa-mir-96, hsa-mir-98

Transcription factor: HEY1 (hes related family bHLH transcription factor with YRPW motif 1)
